Organism: Gallus gallus
Source: Gene Ontology annotations
Aspect: biological process
Evidence codes: IBA biological aspect of ancestor

Genes annotated directly (1):
- DHDH (dihydrodiol dehydrogenase): involved in, IBA

GO term: D-xylose catabolic process
The chemical reactions and pathways resulting in the breakdown of D-xylose, a naturally occurring plant polysaccharide.
Identifier: GO:0042843
Synonyms: D-xylose breakdown; D-xylose catabolism; D-xylose degradation
Parent terms: is a pentose catabolic process; is a D-xylose metabolic process
